# PMC9899888-DataSheet 1.csv--AS-Up

Organism: Homo sapiens
Source: Enrichr library Rummagene signatures
Set type: gene sets mined from supplementary tables of open-access papers
Resource: https://rummagene.com/

Labelled up (432):
ABCA1, ABRACL, ACE, ACP5, ACVRL1, ADAM8, ADAMDEC1, ADAP2, ADCY4, ADGRA2, ADORA3, ADRA2A, ADTRP, AFAP1L1, AMPD3, ANGPTL4, ANKRD28, ANPEP, APBB1IP, APOC1, APOE, APOL6, AQP9, ARHGAP18, ARHGAP30,
ARHGAP45, ARHGAP9, ARL4A, ARRB2, ASAP1, ATG16L2, ATP5F1E, ATP5F1EP2, BCAT1, BCL2L11, BID, BIN2, BTK, C1QC, C2, C5AR1, CA12, CALHM6, CARD6, CCL15, CCL18, CCL21, CCL23, CCL3, CCL3L1,
CCL3L3, CCL4, CCL4L1, CCL4L2, CCL8, CCM2L, CCNB2, CCR1, CCRL2, CD180, CD300A, CD37, CD4, CD68, CD80, CD93, CDH5, CDK1, CDKN3, CEBPA, CEMIP, CENPU, CFI, CHI3L1, CIAO2A,
CKS2, CLEC11A, CLEC1A, CLEC5A, CLIC5, CLIC6, CLN8, CLSTN2, CMIP, CNDP2, COLEC12, COMMD9, CP, CPM, CPXM1, CR1, CR1L, CSK, CSRNP3, CTSB, CTSC, CTSH, CTSL, CTSV, CTSZ,
CXCL1, CXCL14, CXCL16, CXCL2, CXCL3, CYBA, CYRIB, CYTH1, CYYR1, DAB2, DBI, DENND2D, DEPTOR, DISC1, DNMBP, DOCK8, DOK3, DPEP2, DUSP10, DUSP23, ECM1, ECSCR, EDN1, EFHD2, EFNA1,
EMB, EMILIN2, EPB41L3, F13A1, FAM167B, FAM20A, FAM43A, FAP, FAR2, FBP1, FCGBP, FCGR1A, FCGR1BP, FCGR2A, FCGR2B, FCGR2C, FCGRT, FERMT3, FGD2, FGD3, FGD5, FOLR2, FOLR3, FPR2, FPR3,
FSCN1, FXYD5, FXYD6, FXYD6P3, GALNT6, GAS2L3, GIMAP1, GIMAP6, GIMAP7, GLA, GLMP, GLRX, GM2A, GNA15, GPR137B, GPR146, GPR34, GPSM3, GTF3A, HCST, HHEX, HILPDA, HK2, HK3, HP,
HPR, HS3ST2, HSD3B7, HSPBAP1, ICAM2, IFI27, IFI27L1, IFI27L2, IFITM1, IFITM3, IGFBP4, IGLL1, IGLL5, IGSF21, IKBIP, IKZF1, IL17RA, IL18BP, IL2RG, IL4I1, IQGAP2, IRAG2, IRAK1, ITGAL, ITGAX,
JAK3, KCNAB2, KCNE3, KCNJ15, KCNJ5, KCNT2, KMO, KYNU, LACTB, LAIR1, LAIR2, LAT2, LCP1, LFNG, LGALS3, LGALS9, LGALS9B, LGALS9C, LGMN, LHFPL2, LHX6, LILRA1, LILRA2, LILRA3, LILRA4,
LILRA6, LILRB1, LILRB2, LILRB5, LIPA, LMO2, LRATD2, LRRC25, LXN, LYST, MAF, MAN2B1, MAP3K1, MAP3K11, MAP3K8, MARCO, MET, MFNG, MFSD1, MGAT4A, MKNK1, MLIP, MLPH, MMP12, MMP9,
MMRN1, MPEG1, MPP1, MRTFB, MS4A14, MS4A7, MT1X, MT2A, MYCBP2, MYO1F, MYO1G, MYO5A, MZB1, NABP1, NAGPA, NCF4, NCKAP1L, NCOR2, NEK6, NEURL1B, NFKBIA, NLRC5, NOD2, NPL, NR1H3,
NRP2, NRROS, NTAN1, NUDT14, NUSAP1, OLFML2B, OPN3, ORAI1, OSBPL3, OSMR, P2RX7, PAG1, PALMD, PAPSS2, PARP12, PARP9, PARVB, PARVG, PCDH17, PDE2A, PDGFB, PIK3CG, PIK3R2, PIK3R5, PILRB,
PIM3, PLA2G15, PLA2G2A, PLA2G7, PLAUR, PLCG2, PLCXD3, PLD3, PLEKHO2, PLVAP, PLXNC1, PLXND1, PNKD, PODXL, PPIF, PRAG1, PRCP, PRR11, PRXL2B, PTAFR, PTPN2, PTPN6, PTPRJ, PTRHD1, PTTG1,
PTTG2, PTTG3P, RAB20, RALA, RALGDS, RAMP3, RASAL3, RASGRP3, RASSF4, RBM47, RCSD1, REL, RGS19, RHBDF2, RHOH, RNF144B, RNF213, ROBO4, RPS6KA1, RREB1, RUNX1, SASH3, SCARB1, SCIN, SEC14L1,
SECTM1, SELP, SEMA4B, SERPINA1, SFMBT2, SGK1, SH2D3C, SH3KBP1, SH3TC1, SHANK3, SHE, SIGLEC1, SIGLEC24P, SIGLECL1, SLAMF7, SLC11A1, SLC11A2, SLC15A3, SLC16A10, SLC16A6, SLC18B1, SLC1A3, SLC2A5, SLC31A2, SLC43A3,
SLC67A1, SLC7A7, SLC9A9, SMAP2, SMPDL3A, SNCA, SNED1, SNX10, SNX20, SPNS2, SPOCD1, SPRING1, ST8SIA4, STEAP1, STEAP1B, STXBP2, SULF2, SVEP1, TACC3, TAGAP, TBC1D2, TBXAS1, TCN2, TFEC, THSD7A,
TIAM1, TIE1, TIPE1, TLR5, TLR8, TM6SF1, TMC6, TMC8, TMEM119, TMEM176A, TMEM176B, TMEM273, TMEM51, TNFAIP3, TNFSF13, TNFSF13B, TPP1, TREM1, TREM2, TRIM14, TYMP, TYMS, UAP1L1, VAMP8, VAV3,
VMO1, VNN1, WDFY4, ZNF366, ZNF385A, ZNF521, ZWINT

Study: PMC9899888
